Relations of Homo sapiens MRTO4 in curated interaction databases, through Pathway Commons

MRTO4 interacts with AATK (IntAct/BioGRID) [PMID 35384245]; ACE2 (BioGRID) [PMID 36057605]; ADARB1 (BioGRID) [PMID 24778252, 33961781]; ANLN (BioGRID) [PMID 31586073]; AURKA (BioGRID) [PMID 32989298]; AXL (IntAct/BioGRID) [PMID 35384245]; BET1 (IntAct/BioGRID) [PMID 29568061]; BIRC3 (BioGRID) [PMID 30948266]; BMI1 (IntAct/BioGRID) [PMID 24457600, 34316702]; BRIX1 (BioGRID) [PMID 26344197]; CAD (BioGRID) [PMID 35271311]; CAND1 (IntAct/BioGRID) [PMID 21145461]; CCDC86 (IntAct/BioGRID) [PMID 30021884]; CCNF (BioGRID) [PMID 36114006]; CDK1 (IntAct/BioGRID) [PMID 32707033]; CDKL2 (IntAct/BioGRID) [PMID 32707033]; CEBPA (BioGRID) [PMID 17082780, 18239623]; CFTR (IntAct) [PMID 36012204]; CGAS (BioGRID) [PMID 30471916]; CHD3 (BioGRID) [PMID 28977666]; CHMP4C (BioGRID) [PMID 31586073]; CTSS (BioGRID) [PMID 34709727]; CUL2 (IntAct/BioGRID) [PMID 21145461]; CUL3 (IntAct/BioGRID) [PMID 21145461, 35563538]; DDRGK1 (BioGRID) [PMID 32807901].
MRTO4 interacts with DDX24 (BioGRID) [PMID 26344197]; DDX56 (BioGRID) [PMID 26344197]; DNAJB6 (IntAct/BioGRID) [PMID 23414517, 33957083]; DNAJC9 (BioGRID) [PMID 33957083]; DOT1L (BioGRID) [PMID 35850772]; DPP4 (BioGRID) [PMID 34709727]; E2F1 (BIND) [PMID 12808131]; E2F4 (BioGRID) [PMID 35253629]; EBNA1BP2 (BioGRID) [PMID 26344197]; ECT2 (BioGRID) [PMID 31586073]; EFTUD2 (BioGRID) [PMID 26344197, 28515276]; EGFR (IntAct/BioGRID) [PMID 24797263, 35384245]; EIF2AK2 (IntAct/BioGRID) [PMID 32707033]; EIF2S2 (BioGRID) [PMID 26344197]; EP300 (BioGRID) [PMID 33742100]; EPHA1 (IntAct/BioGRID) [PMID 35384245]; ERBB2 (IntAct/BioGRID) [PMID 35384245]; ESR2 (BioGRID) [PMID 29509190]; FBL (BioGRID) [PMID 22939629, 26344197]; FBXW7 (BioGRID) [PMID 33658012]; FGFR2 (IntAct/BioGRID) [PMID 35384245]; FGFR3 (IntAct/BioGRID) [PMID 35384245]; FLT1 (IntAct/BioGRID) [PMID 35384245]; FLT3 (IntAct/BioGRID) [PMID 35384245]; FLT4 (IntAct/BioGRID) [PMID 35384245].
MRTO4 interacts with FN1 (IntAct/BioGRID) [PMID 19738201]; FOXA1 (BioGRID) [PMID 30572598]; FTSJ3 (BioGRID) [PMID 22939629, 26344197]; FURIN (BioGRID) [PMID 34709727]; GNL2 (BioGRID) [PMID 26344197]; GRK5 (BioGRID) [PMID 22952844]; GRSF1 (BioGRID) [PMID 32877691]; GTPBP4 (IntAct/BioGRID) [PMID 24778252, 26344197, 28514442, 33961781]; H1-2 (IntAct/BioGRID) [PMID 28514442, 33961781]; HABP4 (BioGRID) [PMID 28695742]; HBP1 (BioGRID) [PMID 29911972]; HDGF (IntAct/BioGRID) [PMID 21907836]; HDLBP (BioGRID) [PMID 36244648]; HNF4A (BIND) [PMID 14988562]; HNRNPH1 (BioGRID) [PMID 26760575]; HNRNPU (IntAct/BioGRID) [PMID 26496610]; IFI16 (IntAct/BioGRID) [PMID 25665578, 25693804]; ISG15 (BioGRID) [PMID 33024031, 34599178]; KIF14 (BioGRID) [PMID 31586073]; KIF20A (BioGRID) [PMID 31586073]; KIF23 (BioGRID) [PMID 31586073]; KLF15 (IntAct/BioGRID) [PMID 35140242]; KLF6 (IntAct/BioGRID) [PMID 35140242]; KLF9 (IntAct/BioGRID) [PMID 35140242]; KRR1 (BioGRID) [PMID 26344197].
MRTO4 interacts with LHX2 (IntAct/BioGRID) [PMID 35140242]; LRRK2 (IntAct) [PMID 31046837]; MACROH2A2 (IntAct/BioGRID) [PMID 28514442]; MAGEB10 (IntAct/BioGRID) [PMID 28514442, 33961781]; MAST1 (IntAct/BioGRID) [PMID 32707033]; MAX (BIND) [PMID 12808131]; MEN1 (BioGRID) [PMID 35850772]; MERTK (IntAct/BioGRID) [PMID 35384245]; MKI67 (IntAct/BioGRID) [PMID 26949251]; MNDA (IntAct/BioGRID) [PMID 25665578]; MRPL1 (BioGRID) [PMID 26344197]; MTDH (IntAct/BioGRID) [PMID 34591612]; MTMR2 (BioGRID) [PMID 27432908]; MYC (BIND/BioGRID) [PMID 12808131, 29467282, 35013218, 36424410]; MYCN (BioGRID) [PMID 35013218]; NCL (BioGRID) [PMID 27049334]; NIFK (BioGRID) [PMID 26344197]; NMD3 (BioGRID) [PMID 21048991]; NOC2L (BioGRID) [PMID 26344197]; NOL10 (BioGRID) [PMID 26344197]; NOP2 (BioGRID) [PMID 26344197]; NOP56 (IntAct/BioGRID) [PMID 26496610]; NPM1 (BioGRID) [PMID 18212063]; NR2C2 (BioGRID) [PMID 30463901]; NSA2 (IntAct/BioGRID) [PMID 26186194, 26344197, 28514442].
MRTO4 interacts with NUDCD1 (IntAct) [PMID 29021621]; NUPR1 (BioGRID) [PMID 32780723]; OBSL1 (BioGRID) [PMID 24711643]; PAK4 (IntAct) [PMID 29100370]; PES1 (BioGRID) [PMID 25825154, 26344197]; PLEKHA4 (BioGRID) [PMID 31091453]; PLK3 (IntAct/BioGRID) [PMID 32707033]; PML (BioGRID) [PMID 18212063]; PRKD1 (IntAct/BioGRID) [PMID 31980649]; PTP4A1 (BioGRID) [PMID 27432908]; PUM3 (BioGRID) [PMID 26344197]; PYHIN1 (BioGRID) [PMID 28077445]; RAB11A (IntAct/BioGRID) [PMID 29568061]; RAB27A (IntAct/BioGRID) [PMID 30833792]; RAF1 (IntAct/BioGRID) [PMID 36244648, 37045861]; RANBP9 (BioGRID) [PMID 35833506]; RARA (BioGRID) [PMID 18212063]; RC3H1 (BioGRID) [PMID 30209976]; RC3H2 (BioGRID) [PMID 30209976]; RHOA (BioGRID) [PMID 31871319]; RHOB (BioGRID) [PMID 31871319]; RHOF (BioGRID) [PMID 31871319]; RHOJ (BioGRID) [PMID 31871319]; RIGI (BioGRID) [PMID 32513696]; RNF2 (BioGRID) [PMID 24457600].
MRTO4 interacts with ROR1 (IntAct/BioGRID) [PMID 35384245]; RPL10 (IntAct/BioGRID) [PMID 26496610]; RPL10A (BioGRID) [PMID 26344197]; RPL23A (BioGRID) [PMID 21048991]; RPL27 (BioGRID) [PMID 26344197]; RPL31 (BioGRID) [PMID 22939629]; RPL37A (BioGRID) [PMID 35271311]; RPL5 (BioGRID) [PMID 26344197]; RPS6 (IntAct/BioGRID) [PMID 29568061]; RRP15 (BioGRID) [PMID 26344197]; RRP1B (IntAct) [PMID 20926688]; RSL24D1 (BioGRID) [PMID 21048991]; RYK (IntAct/BioGRID) [PMID 35384245]; SDAD1 (BioGRID) [PMID 26344197]; SERBP1 (BioGRID) [PMID 28695742]; SIRT7 (BioGRID) [PMID 22586326]; SNRNP70 (BioGRID) [PMID 29802200]; SNU13 (BioGRID) [PMID 26344197]; SOX15 (IntAct/BioGRID) [PMID 35140242]; SOX2 (IntAct/BioGRID) [PMID 35140242]; SRPK1 (IntAct/BioGRID) [PMID 32707033]; SRPK2 (IntAct/BioGRID) [PMID 32707033]; SRPK3 (IntAct/BioGRID) [PMID 32707033]; STAU1 (BioGRID) [PMID 29395067]; SUPT5H (BioGRID) [PMID 26344197].
MRTO4 interacts with TAF1 (BIND) [PMID 12808131]; TCF7L2 (IntAct/BioGRID) [PMID 30833792]; TEK (IntAct/BioGRID) [PMID 35384245]; TERF2IP (IntAct/BioGRID) [PMID 21044950]; TIPARP (BioGRID) [PMID 35439318]; TLX2 (IntAct/BioGRID) [PMID 35140242]; TRAF6 (IntAct) [PMID 17353931]; TRIM67 (BioGRID) [PMID 36215168]; UFL1 (BioGRID) [PMID 32807901]; VAPA (BioGRID) [PMID 22939629]; VCAM1 (IntAct) [PMID 22623428]; WDR12 (BioGRID) [PMID 26344197]; WDR76 (BioGRID) [PMID 31353912]; XPC (IntAct) [PMID 34591642]; XPO1 (BioGRID) [PMID 21048991]; XPO5 (BioGRID) [PMID 21048991]; ZBTB2 (BioGRID) [PMID 33301849]; ZC3H18 (BioGRID) [PMID 29298432]; ZFP41 (IntAct/BioGRID) [PMID 26186194, 28514442, 33961781]; ZNF622 (BioGRID) [PMID 26344197]; ZNF746 (BioGRID) [PMID 25315684]; ZRANB1 (BioGRID) [PMID 35944360].